Organism: Caenorhabditis elegans
Source: WormBase phenotype annotations

Genes whose perturbation gives this phenotype (32):
- eat-1: (allele) WBPaper00001709
- homt-1 (Alpha N-terminal protein methyltransferase 1): (RNAi) WBPaper00004615
- mps-1 (MiRP K channel accessory Subunit): (RNAi) WBPaper00024345
- smn-1 (Tudor domain-containing protein): (allele) WBPaper00032235
- unc-57 (Endophilin-A homolog): (allele) WBPaper00001709
- cox-5B (COX5B-domain-containing protein): (RNAi) WBPaper00048404
- eat-8: (allele) WBPaper00001709
- unc-2 (Voltage-dependent calcium channel type A subunit alpha-1): (allele) WBPaper00001709
- unc-112 (Protein unc-112): (allele) WB:WBVar00248773
- eat-4 (Major facilitator superfamily (MFS) profile domain-containing protein;putative vesicular glutamate transporter eat-4): (allele) WB:WBVar00000034
- unc-90: (allele) WB:WBVar00144019
- unc-31 (Calcium-dependent secretion activator): (allele) WB:WBVar00143006
- lat-1 (Latrophilin-like protein 1): (RNAi) WBPaper00024348
- snt-1 (C2 domain-containing protein;Synaptotagmin-1): (allele) WB:WBVar00088803
- unc-105 (Degenerin-like protein unc-105): (allele) WB:WBVar00089537
- pat-12 (Protein pat-12): (allele) WB:WBVar00248747
- mir-4932 (ncRNA): (allele) WBPaper00032235
- unc-11 (Phosphatidylinositol-binding clathrin assembly protein unc-11): (allele) WBPaper00001709
- nyn-3 (RNase NYN domain-containing protein): (RNAi) WBPaper00024345
- odd-2 (Protein odd-skipped-related 2): (RNAi) WBPaper00006353
- unc-26 (Synaptojanin): (allele) WBPaper00001709
- unc-13 (Phorbol ester/diacylglycerol-binding protein unc-13;Protein kinase C): (allele) WBPaper00000031
- eat-2 (Neuronal acetylcholine receptor subunit eat-2): (allele) WBPaper00001709; (allele) WB:WBVar00000014
- unc-36 (Voltage-dependent calcium channel unc-36): (allele) WBPaper00001709
- fem-1 (Sex-determining protein fem-1): (allele) WBPaper00001709
- tnt-3 (TropoNin T;Troponin T): (allele) WBPaper00005370
- unc-103 (Cyclic nucleotide-binding domain-containing protein;Potassium voltage-gated channel unc-103): (RNAi) WBPaper00024345
- unc-10 (Rab-3-interacting molecule unc-10): (allele) WBPaper00001709
- deb-1 (Vinculin): (allele) WB:WBVar00248742; (allele) WB:WBVar00248765; (allele) WB:WBVar00248766
- F26E4.14 (ncRNA): (RNAi) WBPaper00048404
- C07D8.6 (NADP-dependent oxidoreductase domain-containing protein): (RNAi) WBPaper00024345
- odd-1 (Protein odd-skipped-related 1): (RNAi) WBPaper00006353

Further genes annotated to more specific terms (151):
21ur-14233, 21ur-15508, aak-1, aak-2, abu-15, abu-6, abu-7, abu-8, acox-1.4, acs-4, acs-5, acy-1, adk-1, algn-10, apl-1, apm-1, apy-1, bah-2, C02C6.16, C02D4.9, calu-1, ceh-19, ceh-28, cha-1, chn-1,
clk-1, cnb-1, cpt-6, crn-7, csb-1, cst-1, cst-2, cyp-33E2, daf-1, daf-18, daf-4, daf-7, daf-9, dbd-5, dct-1, dgk-1, dop-5, drl-1, dyn-1, dys-1, eat-10, eat-13, eat-14, eat-15, eat-16,
eat-17, eat-18, eat-20, eat-3, eat-5, eat-6, egl-19, egl-21, egl-30, egl-4, egl-8, elc-2, emb-9, exp-2, eya-1, fbxl-1, feh-1, frh-1, ftt-2, gar-3, gas-1, gcp-2.1, glr-7, goa-1, gon-14,
gpb-2, H30A04.2, H41C03.1, hid-1, hlb-1, hlh-6, hmgs-1, hsp-6, imp-2, inx-6, itr-1, kars-1, kqt-1, kqt-3, lem-2, let-2, let-454, let-75, mac-1, malt-1, mdf-2, mec-14, mel-46, mod-5, mps-4,
nanp-1, nfi-1, nhx-2, osm-7, pat-11, pbo-1, phb-1, phb-2, phm-2, phm-3, pxl-1, rab-3, rft-1, rft-2, ser-1, ser-2, ser-3, ser-7, shc-1, shn-1, slo-1, spl-1, sqt-3, sup-9, svh-1,
syd-9, T06A10.108, T09B4.2, tam-1, tax-6, tdc-1, tkt-1, tni-4, tph-1, ttr-31, uaf-1, ulp-4, unc-119, unc-17, unc-18, unc-32, unc-51, unc-58, unc-89, utp-20, vav-1, vha-8, wrn-1, Y47D7A.13, Y71H2AL.2,
ZK1290.18

Phenotype: pharyngeal pumping variant
Any variation in the contraction and relaxation movements of the pharyngeal muscle that mediate feeding in nematodes compared to control.
Identifier: WBPhenotype:0000634
Parent terms: is a eating variant
Child terms with annotated genes: pharynx slippery (10); pharyngeal pumping shallow (3); pharyngeal contraction variant (20); pharyngeal relaxation variant (7); pharyngeal pumping rate variant (142); stuffed pharynx (9); weak pumping (2); pharyngeal pump duration increased (2)
